Factor: SLFN5 (schlafen family member 5)
Species: Homo sapiens
Database: ChIP-Atlas target genes
Method: ChIP-seq peaks within 1 kb of the transcription start site, averaged over public experiments; at most 1,000 genes are listed

Genes ranked by mean peak score (69):
SYPL1, ZNF808, IGSF8, PRCC, MRPL24, PIH1D2, NKAPD1, ZCCHC4, ZBTB4, POLR2A, INTS6, AP2S1, DHX8, ZNF784, POLR2J3, PAFAH2, ITGB3BP, EFCAB7, USP30, IPO4, ING4, GSTA4, NME1-NME2, NME1, FEM1A,
H3C13, H2BC18, NUP62, IL4I1, ATF5, WWOX, ATXN7L2, MICOS13, HSD11B1L, TTI2, H4C15, H4C14, ATR, SSBP1, SMN2, SMN1, RBSN, RPL10A, GSK3A, CCDC124, UBC, PIGO, C12orf57, H4C12, CTU1,
PSMC3, WDR74, NOTCH2NLA, SCAND1, NDUFS7, ADGRL1, HEXIM1, POLDIP3, CCDC59, CPPED1, SNX17, EIF2B4, GDAP1, SCNM1, LYSMD1, VTA1, NMBR, DRG2, TMEM101
